Organism: Homo sapiens
Source: Enrichr library Rare Diseases AutoRIF ARCHS4 Predictions
Set type: genes associated with a disease
Resource: https://amp.pharm.mssm.edu/geneshot/

Genes (200):
DDX54, NOP14, PYCR1, PKM, PLK1, STEAP3, SLC39A7, ANKRD52, LONP1, UPF1, HDGF, GANAB, CCT3, CLPTM1, PRPF19, BSG, NOC2L, CHERP, RRBP1, TRIP6, INCENP, TMED9, CDC20, NUP205, PRRC2A,
SLC7A1, EIF5A, CEP55, PSMD2, MOGS, ATAD3A, SLC39A14, MRPL12, CCAR2, SEC61A1, CAD, CTNNA1, PLCB3, CARM1, ARHGAP11A, LMNA, TK1, PVR, HNRNPF, SSRP1, SLC4A2, SLC27A4, BLTP2, MYBL2, POFUT1,
PES1, NACC1, TRIM28, ACTN4, NME2, ETF1, KIF2C, CENPB, ERF, CALR, SHCBP1, PSMD3, MCM2, TUBB4B, VCP, PPP5C, NOP9, KPNB1, CHPF2, PRKCSH, UBTD1, NPM3, PPM1G, CDCA5, RACGAP1,
SLC1A5, LMNB2, SCAF1, CAPNS1, NOMO1, APH1A, PTPA, ALYREF, ABL1, SNRPB, VARS1, CERS2, CCDC86, ICMT, TCF19, LMNB1, TFDP1, TNFRSF12A, PRPF8, IPO7, DDB1, IPO4, LAMP1, GCN1, SEPTIN9,
RAB35, HNRNPAB, RAD23B, HNRNPUL1, HMGA1, KIAA2013, NECTIN2, TKT, GATAD2A, PTBP1, IRAK1, PGAM1, POLD1, SND1, PPP1R14B, HCFC1, E2F1, SPINDOC, YKT6, KLF16, MYBBP1A, NCAPD2, CDK2, YBX1, SLC39A1,
RCC1, SENP3, GARS1, KIFC1, NCLN, SURF4, MYO1C, SHMT2, NEMP1, BAG6, PPIF, KIF20A, PDIA4, MGAT4B, TPD52L2, STIP1, ADRM1, SMG5, TPX2, MLEC, NIBAN2, TRAF7, U2AF2, RANGAP1, LARP1,
RRM2, TPM4, SPAG5, KHSRP, AP3D1, FOXM1, CCT7, CCNA2, NELFB, WDR5, LASP1, CCDC71, ABCC1, MCM4, HASPIN, NCAPG2, TEAD4, AKT1S1, ISY1-RAB43, EIF4G1, USP5, ZDHHC5, HDLBP, HNRNPL, SZRD1,
MCM3, H2AX, SLC16A3, PRC1, RAVER1, HIRA, RPN1, MAPKAP1, AHCY, EIF3B, UBE2S, EIF4H, SDF4, P4HB, NUP188, RAB5C, FLII, RCC2, PLOD1, SMPD4, LRRC59, PDIA6, CLUH, WDR1, DHX37

Gene list: Adenoameloblastoma
